# Parathyroid adenoma

Organism: Homo sapiens
Source: Enrichr library Jensen DISEASES
Set type: genes associated with a disease
Resource: http://diseases.jensenlab.org/

Genes (9):
CDC73 PTHLH CASR CALCA RET PTH BSPRY MEN1 CCND1
